# mrc5

Organism: Homo sapiens
Source: Harmonizome dataset GeneRIF Biological Term Annotations
Set type: biological term
Association: gene-biological term associations from literature-supported statements describing functions of genes
Measurement: association by literature curation

Homo sapiens (human) lung; fibroblast; normal cell line. The MRC-5 cell line was derived from normal lung tissue of a 14-week-old male fetus by J.P. Jacobs in September of 1966. (Experimental Factor Ontology, EFO_0002835)

Genes (9):
- HES1 (hes family bHLH transcription factor 1)
- TERT (telomerase reverse transcriptase)
- TGFB1 (transforming growth factor beta 1)
- CDKN2A (cyclin dependent kinase inhibitor 2A)
- COL1A2 (collagen type I alpha 2 chain)
- TP53 (tumor protein p53)
- DCN (decorin)
- TGFBI (transforming growth factor beta induced)
- COL1A1 (collagen type I alpha 1 chain)
